Organism: Homo sapiens
Source: Harmonizome dataset GO Biological Process Annotations 2015
Set type: biological process

Genes (128):
HOXA1, SCN8A, SPRY2, MYO6, PJVK, TIMM9, USH1C, COL4A3, TMIE, COL11A1, LRIG1, WFS1, OTOR, ESPN, POU3F4, CRYM, GABRA5, RPL38, CACNA1D, SLC17A8, TBX1, FBXO11, COCH, SERPINB6, TMPRSS3,
COL11A2, ADGRV1, AXIN1, POU4F3, GJB2, SRRM4, SLC26A5, MYO7A, OTOS, MYH14, GJB3, ATP2B2, SNAI2, GABRB2, ICAM1, CHRNB2, ATP6V1B1, COL2A1, SLC26A4, CDKN1B, THRB, KPTN, LRTOMT, ALDH7A1, KCNE1,
ASIC2, NDUFB9, CEMIP, POU4F2, SPTBN4, MYO3A, ZNF354A, P2RX2, EYA4, USH1G, GJB6, TUB, SIX1, OTOF, TBX18, GSDME, EML2, CEACAM16, CDKN2D, NAV2, RIPOR2, KCNQ1, GJC3, PAX3, FZD4,
TH, TJP1, KCNQ4, PCDH15, CLRN1, CHD7, NDP, WHRN, GRM7, SLC1A3, CNTN5, TSPEAR, LOXHD1, AQP4, TFAP2A, CLIC5, CDH23, SLC52A3, EYA1, GPX1, TIMM8B, TBL1X, FGFR1, HEXB, PGAP1,
TECTA, LRIG2, MAP1A, CDH1, USH2A, WDR1, DIAPH1, FAM107B, CASP3, TIMM10, COL1A1, MYO1A, OTOG, TPRN, GRXCR1, MARVELD2, NIPBL, SOD1, ATP8B1, ATP6V0A4, TIMM13, BARHL1, MYO15A, SOBP, UCN,
SLITRK6, GABRB3, OTOA

Gene set: sensory perception of sound
The series of events required for an organism to receive an auditory stimulus, convert it to a molecular signal, and recognize and characterize the signal. Sonic stimuli are detected in the form of vibrations and are processed to form a sound. (Gene Ontology, GO_0007605)
Link: http://amigo.geneontology.org/amigo/term/GO:0007605
